TNFSF12
Homo sapiens, miEAA, miRTarBase mature

microRNAs (3):
hsa-let-7b-5p, hsa-miR-17-5p, hsa-miR-215-5p
